DNAJC2-21179169-NT2-HUMAN
Homo sapiens, Harmonizome dataset ChEA Transcription Factor Binding Site Profiles

Study: PMID:21179169
Set type: transcription factor binding site profile
Association: gene-transcription factor binding site profile associations from low-throughput or high-throughput transcription factor functional studies
Measurement: association by data aggregation

Genes (883):
ABCC8, ABLIM1, ABTB2, ACAP1, ACE, ACP2, ACSF3, ACTG1, ACYP1, ADAM15, ADAMTS10, ADGRB1, ADGRG5, ADSS1, AGBL1, AHNAK, AKAP8L, AKR1A1, AKR1E2, ALG8, ALKBH3, ALKBH5, ALPG, ALX4, AMH,
AMPD2, AMPD3, ANKRD34A, ANO4, ANOS1, ANPEP, AOPEP, APBA1, APOL1, ARFIP1, ARHGAP45, ARHGAP8, ARK2C, ARK2N, ARL6IP4, ARMC8, ARPC3, ARPC4, ARRB1, ARRDC1, ASB11, ASPH, ASPHD2, ATG7, ATP13A2,
ATP1A3, ATP1B3, ATP2B3, ATP6V0B, ATP8A1, ATP8B2, ATRN, ATXN2L, AXIN2, B3GAT1, BABAM2, BAIAP2L1, BARX2, BATF, BCAN, BCL2L12, BCL6, BCL6B, BEGAIN, BEST2, BIRC3, BIVM, BLCAP, BLOC1S5, BMP1,
BNIP1, BOC, BOLL, BPIFC, BRD4, BRMS1, BSN, BTK, C10orf90, C14orf180, C3orf70, C5AR2, CA10, CABS1, CACNG7, CAMKV, CARMIL2, CASS4, CBFA2T3, CBY2, CCDC102A, CCDC107, CCDC184, CCDC197, CCL14,
CCL17, CCL5, CCL7, CCND1, CCSER2, CD248, CD300LF, CD4, CD47, CD6, CD82, CD83, CDK16, CDK2AP1, CDK4, CDKAL1, CDKN2D, CDRT4, CDSN, CDYL2, CELF4, CELF6, CELSR3, CENPM, CEP120,
CEP152, CEP83, CFAP20DC, CFAP47, CFAP53, CFTR, CGGBP1, CHERP, CHODL, CHRM1, CIB2, CIB4, CIC, CLCNKA, CLK2, CLPSL2, CLSTN3, CNOT3, CNR2, CNTN1, CNTNAP2, COL25A1, COL7A1, COPZ2, CORT,
CRABP2, CREB5, CRHR2, CRLF1, CRMA, CRMP1, CRYBA1, CSF2RB, CSF3, CSNK1D, CSNK1G1, CSNK1G2-AS1, CSRNP3, CST11, CST2, CTDSP2, CTDSPL, CTR9, CUEDC1, CXCL14, CXCL3, CYB561, CYFIP1, CYGB, CYP26B1,
CYP46A1, CYP7B1, CYP8B1, CZIB, DAGLA, DEFA6, DEFB123, DENND2B, DES, DGKZ, DHRS13, DHRS3, DKK4, DLG3, DLGAP1, DLX4, DMAC2, DMC1, DMD, DNAAF2, DNAJC1, DNAJC5B, DNTT, DOC2A, DOK6,
DPYS, DRC4, DRC7, DROSHA, DSCR4, DUOXA2, DUS1L, DUSP10, DUSP14, DYNLT2B, DYRK2, DZIP1L, E4F1, ECHS1, EDC4, EDIL3, EEF1A2, EGR2, EGR4, ELAVL4, ELF4, EMD, EN1, ENO2, ENOX2,
EPB41L1, EPHA1, EPN1, ERF, ERICH1, ETF1, EVC2, EXOC4, EXOG, F7, FADS1, FAM151A, FAM222A, FANCG, FAP, FBXL12, FBXO27, FBXO31, FBXO44, FCGBP, FCHO1, FCHSD2, FCN1, FGF19, FGF9,
FGFR4, FHDC1, FJX1, FKBP10, FLI1, FOS, FOXF1, FOXK2, FOXL2, FRMD3, FSCN2, FTL, FUZ, FZR1, GABRB2, GADD45GIP1, GAP43, GAS6, GATA2, GATD1, GDF5, GFRA1, GFRA3, GGN, GHDC,
GIT1, GK5, GLCCI1, GLIPR1, GLT8D2, GNAS, GNB1, GNB2, GOLGA7, GOT2, GPAM, GPR15LG, GPR162, GPR173, GPR6, GPR68, GPR82, GPR85, GPRC5C, GPRIN1, GPS1, GPSM1, GPT2, GPX7, GRAMD1A,
GRAMD4, GRHL2, GRIA4, GRIK5, GRIN2B, GRIPAP1, GRM4, GSKIP, GSPT1, GTF2E2, GUCA1C, HAMP, HBB, HCAR3, HCN2, HDAC6, HDHD5, HINT3, HIPK4, HNF4A, HOOK2, HOXA1, HOXA3, HOXC9, HOXD8,
HOXD9, HPCAL1, HS3ST5, HSD17B4, IBA57, ICAM3, IFT88, IGF2BP2, IGFBP5, IKZF3, IL32, INA, INF2, INHBC, INSIG2, IPO13, IQSEC1, IRF7, IRF9, IRX3, IRX4, ISL2, ISLR, ITGB8, ITPK1,
JARID2, JDP2, JTB, JUN, JUP, KANK2, KANK3, KCNF1, KCNIP3, KCNIP4, KCNJ11, KCNJ12, KCNJ4, KCNJ5, KCNK13, KCNK2, KCNN3, KCNN4, KCNS1, KDELR1, KDM2A, KDM3B, KIAA0232, KIAA0513, KIAA0753,
KIAA0825, KIF2B, KIFC3, KLC3, KLF3, KLF9, KLK10, KLK6, KMT5C, KNG1, KNSTRN, KRT18, KRT28, KRT81, KRTAP4-4, LAMA3, LAMTOR1, LAS1L, LCN9, LCP1, LDB3, LDLRAD2, LDLRAD3, LGALS1, LHX4,
LHX6, LIG1, LIN28A, LKAAEAR1, LMNB1, LRFN2, LRFN5, LRG1, LRP5L, LRRC75A, LRRFIP1, LSS, LTA, LYPD3, LZTS2, MAB21L1, MACROD1, MAFA, MAFB, MAFK, MAG, MAGEF1, MAGEH1, MAGI2, MALT1,
MAP2K7, MAP3K3, MAP3K5, MAPK15, MAPT, MAS1L, MBNL1, MCTP2, MEAF6, MECP2, MED12L, MED31, MEGF10, MEI1, MEIS2, MEX3B, MFAP2, MFAP5, MGAM, MIA, MIR1-1HG, MIR646HG, MITF, MKNK2, MLXIP,
MMP11, MOB3A, MRC2, MRPS17, MRPS35, MSLN, MTTP, MUM1, MXI1, MYC, MYF6, MYO18A, MYOD1, MYT1L, NACC1, NCAN, NDE1, NDEL1, NDRG1, NDRG4, NDUFV1, NEGR1, NELFB, NFATC3, NFATC4,
NFYC, NHLH1, NHSL2, NINJ1, NKX6-3, NLRP1, NLRP12, NOS1, NOXO1, NPFF, NPHS1, NPR1, NPY2R, NQO1, NR1D1, NR1H4, NR2C2AP, NRN1, NRTN, NRXN2, NSUN2, NT5DC2, NTF3, NTN1, NTRK2,
NTS, NUP107, NUP62, NXN, NXPH1, NXPH4, OAF, OCA2, OLFM2, OPN4, OR10H3, OR10J3, OR2A14, OR4K14, OR52D1, OR52E8, OR5I1, OR7A17, OR7G1, OR8U3, OSR1, P2RY10, P2RY2, P2RY8, PABIR1,
PAF1, PAIP2, PAK1IP1, PAK3, PANK1, PAQR7, PAX1, PAX5, PCDH1, PCDH11Y, PCDHB12, PCED1A, PCMTD2, PCNA, PCNP, PCNX1, PCSK2, PDCD6, PDE8A, PDP1, PEPD, PGM2L1, PHAF1, PHB1, PHETA1,
PHF20, PHF21B, PHF8, PHLDB1, PHYHIPL, PI4KB, PIK3C3, PIP, PIP5K1B, PIP5KL1, PIPOX, PITHD1, PKP3, PLA2G2A, PLA2G4D, PLA2G4E, PLA2G4F, PLAC9, PLCG2, PLEC, PLEK2, PLEKHA7, PLEKHG2, PLOD2, PNLIPRP2,
PNMA1, PNMA5, PNO1, PNPLA2, PODXL2, POLI, POLL, PON2, PON3, POU4F3, POU5F1, PPCDC, PPFIA3, PPL, PPP1R14A, PPP1R1B, PPP1R21, PPP1R9B, PPP6R1, PRDM12, PRICKLE3, PRKAG2, PRKD2, PRMT1, PRMT2IP,
PRMT3, PRODH, PRRT1, PRSS8, PSKH1, PTBP2, PTCHD1, PTGFR, PTGR1, PTK7, PTPN21, PTPRN2, PTTG1, PXMP4, PYCARD, PYGL, QRFP, RAB1B, RAB35, RAB40AL, RAB4B, RAB9A, RABGGTA, RABL3, RAD51B,
RALBP1, RAMP1, RAMP3, RARA, RARB, RARG, RASA3, RASGRF1, RB1, RBBP8NL, RBFA, RBL2, RBM10, RBM11, RBM15B, RBMS3, RBMY1J, RBX1, RCOR1, RCVRN, REEP4, RELT, REV3L, RFLNA, RFX1,
RFXANK, RGL2, RGS1, RGS12, RGS3, RHBDD2, RHOBTB2, RHOT2, RHOXF1, RIF1, RIT2, RNASE1, RNASE6, RNF5, RNPC3, ROBO3, ROGDI, RORA, RPA2, RPS6KA3, RRAGD, RRM2, RRP1, RYR1, SAAL1,
SACK1D, SAMD4A, SAP30BP, SAPCD2, SC5D, SCAND3, SCD, SCYL2, SDC3, SDF2L1, SELE, SEMA4F, SEPTIN4, SEPTIN5, SEPTIN6, SERINC2, SERPINA12, SERPINB7, SFR1, SGO1, SIN3A, SIRT2, SIRT4, SLC10A7, SLC11A1,
SLC11A2, SLC12A5, SLC17A2, SLC1A4, SLC22A3, SLC35B1, SLC35G2, SLC36A3, SLC4A1, SLC4A11, SLC6A12, SLC6A9, SLC7A11, SLC7A6, SLC8A3, SLC9A3, SLCO2B1, SLF2, SLITRK4, SMARCA1, SMARCA2, SMARCE1, SMO, SMPX, SNAP25,
SNAPC2, SNORC, SNX2, SOCS3, SOCS6, SORBS3, SORCS3, SOX12, SOX18, SPAG7, SPATA2L, SPATA31E1, SPATC1L, SPIN3, SPOP, SPRR2D, SPRR2F, SPRYD7, SPTB, SSTR5, ST8SIA2, STAC3, STAT1, STAT3, STAT5B,
STN1, STUB1, SUPT5H, SWSAP1, SYNGR2, SYT8, TACC1, TAF15, TANC1, TANGO2, TBKBP1, TBX10, TBX19, TBX21, TBX3, TBXA2R, TBXT, TCEAL6, TCF4, TCL6, TCP10L, TECTA, TECTB, TEKT1, TENT4A,
TERF2, TEX29, TFAP2B, TFRC, THEM4, THNSL2, THRA, TIAM2, TIMP3, TKFC, TKT, TLDC2, TLE1, TLE3, TLR4, TM7SF2, TMCC2, TMEFF1, TMEM115, TMEM121, TMEM178A, TMEM204, TMEM59L, TMEM62, TMEM69,
TMEM74B, TMEM98, TNFAIP8, TNFRSF11B, TNFRSF6B, TNFSF13, TNK1, TNNI1, TOP2B, TOR4A, TPI1, TRIB3, TRPV6, TSC22D3, TSPAN7, TSPYL2, TSTD2, TTPA, TULP1, TXNDC5, TXNIP, TYRP1, UBALD2, UBASH3B, UBE2E2,
UBE2G2, UBE2I, UBE2J2, UBE2Z, UFM1, UGT2B7, UNKL, USF2, USP26, USP50, UTF1, UTS2R, UTY, UVRAG, VANGL1, VGF, VLDLR, VPS35L, VSIG2, VWCE, WDR12, WDR26, WNT10A, WNT3, WNT3A,
XAGE5, XRN2, YPEL4, YWHAH, ZBED4, ZBTB18, ZC3H7A, ZDHHC9, ZEB2, ZMIZ2, ZMYM3, ZNF10, ZNF197, ZNF248, ZNF260, ZNF263, ZNF264, ZNF326, ZNF391, ZNF407, ZNF415, ZNF471, ZNF497, ZNF529, ZNF532,
ZNF546, ZNF606, ZNF652, ZNF664, ZNF71, ZNF749, ZNF827, ZNFX1
